GOBP_RECEPTOR_RECYCLING
Homo sapiens, MSigDB 2026.2.Hs, GO biological process

receptor recycling

Exact source: GO:0001881

Members (47):
USP9X ARFGEF2 PEX6 CALY PSEN1 NSG1 SCRIB NSF EPS15 TRAT1 SNX27 PCSK9 SNX31 LMTK2 PEX2 AP1AR KIF16B PEX26 TBC1D16 LAMTOR1 RAB11B RAMP3 INPP5F PEX12 RAB29
PHETA2 LDLR PHETA1 ECE1 SNCA VAMP3 PEX1 PTPN1 SORL1 NSG2 SNX17 SNX16 REP15 ARAP1 GRIA1 POPDC1 OPTN EHD3 CTSD PEX5 ANXA2 PEX10
